microRNA set: SAP30BP
Species: Homo sapiens
Database: miEAA, NPInter mature

microRNAs (18):
hsa-miR-1207-3p, hsa-miR-324-3p, hsa-miR-432-3p, hsa-miR-497-3p, hsa-miR-424-5p, hsa-miR-1263, hsa-miR-15b-5p, hsa-miR-541-3p, hsa-miR-503-3p, hsa-miR-1193, hsa-miR-654-3p, hsa-miR-16-1-3p, hsa-miR-1205, hsa-miR-762, hsa-miR-151a-3p, hsa-miR-615-3p, hsa-miR-195-3p, hsa-miR-138-2-3p
